# establishment of RNA localization to telomere

Organism: Rattus norvegicus
Source: Gene Ontology annotations
Aspect: biological process
Evidence codes: IEA electronic annotation; ISO sequence orthology

The directed movement of RNA to a specific location in the telomeric region of a chromosome.

Genes annotated directly (2):
- Atm (ATM serine/threonine kinase): involved in, ISO
- Atr (ATR checkpoint kinase): involved in, IEA; ISO

Identifier: GO:0097694
Synonyms: establishment of RNA localisation to telomere
Parent terms: is a establishment of RNA localization
